Organism: Canis lupus familiaris
Source: Gene Ontology annotations
Aspect: biological process
Evidence codes: IBA biological aspect of ancestor; IEA electronic annotation

Genes annotated directly (4):
- HDAC1 (histone deacetylase 1): involved in, IEA
- OVOL1 (ovo like transcriptional repressor 1): involved in, IBA; IEA
- OVOL2 (ovo like zinc finger 2): involved in, IEA
- OVOL3 (ovo like zinc finger 3): involved in, IBA; IEA

Further genes annotated to more specific terms (67):
- ACER1 (alkaline ceramidase 1)
- ANXA1 (annexin A1)
- CASP3 (caspase 3)
- CLIC4 (chloride intracellular channel 4)
- CLRN2 (clarin 2)
- CSTA (cystatin A)
- DLX3 (distal-less homeobox 3)
- DSP (desmoplakin)
- EPHA2 (EPH receptor A2)
- ERCC2 (ERCC excision repair 2, TFIIH core complex helicase subunit)
- ERCC3 (ERCC excision repair 3, TFIIH core complex helicase subunit)
- EXPH5 (exophilin 5)
- FOXI3 (forkhead box I3)
- GATA6 (GATA binding protein 6)
- GRXCR1 (glutaredoxin and cysteine rich domain containing 1)
- IFT22 (intraflagellar transport 22)
- IFT27 (intraflagellar transport 27)
- JAG2 (jagged canonical Notch ligand 2)
- KCNMA1 (potassium calcium-activated channel subfamily M alpha 1)
- KCNQ1 (potassium voltage-gated channel subfamily Q member 1)
- KDF1 (keratinocyte differentiation factor 1)
- KRT1 (keratin 1)
- KRT10 (keratin 10)
- KRT127 (keratin 127)
- KRT2 (keratin 2)
- KRT3 (keratin 3)
- KRT72 (keratin 72)
- KRT73 (keratin 73)
- KRT74 (keratin 74)
- KRT75 (keratin 75)
- KRT76 (keratin 76)
- KRT77 (keratin 77)
- KRT78 (keratin 78)
- KRT80 (keratin 80)
- KRT81 (keratin 81)
- KRT82 (keratin 82)
- KRT83 (keratin 83)
- KRT84 (keratin 84)
- KRT85 (keratin 85)
- KRT86 (keratin 86)
- KRT88 (keratin 88)
- LOC100683250 (keratin, type II cytoskeletal 3-like)
- MAFB (MAF bZIP transcription factor B)
- MED1 (mediator complex subunit 1)
- MYO3B (myosin IIIB)
- MYO6 (myosin VI)
- NFKBIZ (NFKB inhibitor zeta)
- OPN3 (opsin 3)
- PDZD7 (PDZ domain containing 7)
- PI3 (peptidase inhibitor 3)
- PLEC (plectin)
- PLS1 (plastin 1)
- PNPLA1 (patatin like phospholipase domain containing 1)
- POU2F3 (POU class 2 homeobox 3)
- RHBDF2 (rhomboid 5 homolog 2)
- SCEL (sciellin)
- SLC39A2 (solute carrier family 39 member 2)
- SLC4A7 (solute carrier family 4 member 7)
- TGM1 (transglutaminase 1)
- TMEM132E (transmembrane protein 132E)
- TPRN (taperin)
- TXNIP (thioredoxin interacting protein)
- UGCG (UDP-glucose ceramide glucosyltransferase)
- USH1C (USH1 protein network component harmonin)
- WHRN (whirlin)
- WNT16 (Wnt family member 16)
- WNT5A (Wnt family member 5A)

GO term: epidermal cell differentiation
The process in which a relatively unspecialized cell acquires specialized features of an epidermal cell, any of the cells making up the epidermis.
Identifier: GO:0009913
Parent terms: is a epithelial cell differentiation; part of epidermis development
Child terms with annotated genes: sebaceous gland cell differentiation (1); epidermal cell fate specification (1); keratinocyte differentiation (47); hair cell differentiation (18)
